structural constituent of chromatin
Sus scrofa, Gene Ontology annotations

The action of a molecule that contributes to the structural integrity of chromatin.

Identifier: GO:0030527
Parent terms: is a structural molecule activity
Aspect: molecular function
Evidence codes: IBA biological aspect of ancestor; IEA electronic annotation; ISS sequence or structural similarity

Genes annotated directly (2):
- H1-8 (H1.8 linker histone): enables, ISS; IEA
- LMNTD2 (lamin tail domain containing 2): enables, IBA

Genes annotated directly: enables, IEA; IBA (48):
A0A287A1S9, A0A287B5T7, A0A287BKF7, A0A4X1U928, A0A5G2R2P2, A0A5G2RG11, A0A8W4F948, A0A8W4FA99, A0A8W4FCQ5, A0A8W4FKF4, A0A8W4FM65, A0A8W4FQI9, CENPA, F2Z5K9, H1-3, H2AB2, H2AC1, H2AC12, H2AC14, H2AC18, H2AC20, H2AC21, H2AC25, H2AC4, H2AC6,
H2AC7, H2AJ, H2AL1Q, H2AX, H2AZ1, H2AZ2, H2BC1, H2BC11, H2BC18, H2BC2, H2BC21, H2BC26, H2BC5, H2BC8, H2BK1, H2BL1, H3-3A, H3C14, LOC100155267, LOC100624295, MACROH2A1, MACROH2A2, P62802

Genes annotated directly: enables, IEA (8):
H1-10, H1-0, H3C4, A0A8W4FFW1, NEFH, H1-6, A0A287A7T3, F2Z581
